Organism: Mus musculus
Source: miEAA, GO Annotations indirect mature

microRNAs (34):
mmu-miR-27a-3p, mmu-miR-466a-5p, mmu-miR-136-5p, mmu-miR-27b-3p, mmu-miR-324-3p, mmu-miR-124-3p, mmu-miR-466k, mmu-miR-344e-3p, mmu-miR-9-5p, mmu-miR-466p-5p, mmu-miR-541-5p, mmu-miR-149-5p, mmu-miR-1969, mmu-miR-15a-5p, mmu-miR-1187, mmu-miR-675-3p, mmu-miR-410-3p, mmu-miR-122-5p, mmu-miR-297b-5p, mmu-miR-511-3p, mmu-miR-425-5p, mmu-miR-703, mmu-miR-466e-5p, mmu-miR-466l-5p, mmu-miR-344d-3p,
mmu-miR-1198-5p, mmu-miR-466i-5p, mmu-miR-30e-5p, mmu-miR-466d-5p, mmu-miR-128-3p, mmu-miR-297c-5p, mmu-miR-875-3p, mmu-miR-297a-5p, mmu-miR-7b-5p

microRNA set: plasma membrane protein complex (GO:0098797)
